Organism: Homo sapiens
Source: ChEA3 tissue library, upper GI
Content: genes co-expressed with the factor in samples of this tissue

Co-expressed genes (300):
ZBTB16, GPX3, FKBP5, C3, ITGAM, AOX1, STAB1, PDK4, BCL6, PRUNE2, KLF9, NIBAN1, RHOB, CCDC69, C7, ARID5A, GSN, SVIL, LRP1, SORBS1, PALLD, HIPK3, FOSL2, TLN1, CILP,
PKD1P5, IL6R, RP11-1212A22.1, RPS6KA2, SELENOM, TSC22D3, LAMA2, TACC1, CD163, ITGA5, SOCS3, TNS1, GLUL, GEM, CRISPLD2, ZBTB47, ITGB3, ANGPT1, TMTC1, RP11-958N24.1, PKD1P1, PER1, MAOA, HSPG2, ZNF106,
FILIP1L, HCLS1, MFAP5, TLR4, THBD, FBXO32, DNM1P47, ANTXR2, MBNL1, FAM20A, NT5DC3, SLA, UBE2CP3, JUNB, ARRDC4, F13A1, CFD, CEBPB, SOD3, PKD1, TNXB, C1QB, IL1R1, ADH1B, STAT5B,
SYNPO2, GALNT15, RP11-49K24.9, HCRTR1, TNS2, SAMHD1, IRS2, EPHA7, CSF2RB, TNFRSF10D, AC121251.1, AQP1, ZFP36, LPP, C1S, TMEM252, CNN1, MRC1, C4A, MAPK9, ACACB, SORBS2, HLA-E, TCIRG1, STAT3,
CACNA1H, SMTN, CST9, NANOGP8, RPL23A, PPP1R12B, PRELP, VWF, TACR2, KANK1, CDCA4P4, AFF1, ABCA1, ADCY9, ITGA7, MAMDC2, STOM, YBX1P4, HTR2B, TXNIP, KLF15, IL6ST, C1R, CCN5, MEDAG,
DOCK2, MAN1A1, RP13-36G14.3, PGM5, RPL6P27, TNFSF8, SMIM3, NFKBIZ, DUOX2, SCARA5, SRGN, SGK1, ATL3, FCGR2C, SBNO2, TIMP3, USP9YP28, RNF213, WBP1L, PTPRS, CH17-39B16.5, CORO6, KCNMA1, SFRP5, MESTP1,
ARHGAP10, S1PR4, ATP6V1G1P4, AGTR1, MYOC, IL10RA, LONRF1, CSRP1, ITPR1, CYP2AB1P, ATP8B2, ERRFI1, TPSAB1, JADE2, HLF, SEBOX, PIK3R5, CALD1, DOCK11, H4C16, TNRC18P1, WWTR1, CMKLR1, RP11-478C6.1, DUSP1,
MITF, IRAG1, CDCP2, CTB-133G6.1, RP11-430H12.2, C1QC, ABCA6, RP11-114M1.3, IRF2BPL, GBP2, PODN, NBEAL2, LCN6, SETD7, RP5-1049G16.4, RP11-41L14.1, KANK2, INMT, SLFN5, TPSB2, OR13E1P, PCDHGA7, FLNC, MOB3A, WDR81,
LAMB2, H6PD, AC004076.9, PPP1R12C, POU5F1P4, IKZF1, AC068657.2, CD53, RBM22P3, MCTP1, LMO3, SERPING1, SERPINF1, VPS13D, CST3, F8, PRDM8, DAAM2, RRAGD, CRY2, AAK1, TMT1A, CITED2, SPI1, TPM2,
SLC43A3, CREBRF, RP5-1073F15.1, PKHD1L1, MS4A6A, SAMD11P1, ARRDC2, FAM90A20, RP11-351O1.4, RPS4XP22, RP13-128O4.3, CYS1, S100A4, PTGIS, MTHFR, AXL, SUN2, ARID5B, VIT, APOL3, NFKBIA, FAM107A, ZNF75A, RNF133, ADCY5,
PLEKHO2, COX5BP3, IQSEC1, ZC3H4, GIMAP8, ZHX3, RP11-356C4.6, SH3BP2, FEZF2, EIF1AY, YBX1P8, AMOTL1, EML2, MLPH, SMTNL1, PLIN4, EPAS1, FLNA, AC130360.7, CHRDL1, TRO, IGSF9B, PTGER4, STMN1P1, IFITM5,
NR1H2, TGFBR1, MTRNR2L2, CLIC4, SHROOM3, CYBRD1, FLYWCH1P1, RP11-15E1.6, NACC2, HSPB8, AC116050.1, CYP4B1, CD14, MTND4P14, NANOGP7, RASSF2, VDAC1P11, ATOH8, SDCBPP1, KLF10, RP11-537E18.1, ZNF415P1, FCGR1CP, MIDEAS, CTD-3236F5.1

Transcription factor: CEBPD (CCAAT enhancer binding protein delta)
